Meningeal Tuberculosis
Mus musculus, Rat Genome Database disease ontology annotations

A form of bacterial meningitis caused by MYCOBACTERIUM TUBERCULOSIS or rarely MYCOBACTERIUM BOVIS. The organism seeds the meninges and forms microtuberculomas which subsequently rupture. The clinical course tends to be subacute, with progressions occurring over a period of several days or longer. Headache and meningeal irritation may be followed by SEIZURES, cranial neuropathies, focal neurologic deficits, somnolence, and eventually COMA. The illness may occur in immunocompetent individuals or as an OPPORTUNISTIC INFECTION in the ACQUIRED IMMUNODEFICIENCY SYNDROME and other immunodeficiency syndromes. (From Adams et al., Principles of Neurology, 6th ed, pp717-9)

Identifier: DOID:9004501
Synonyms: meningeal tuberculoses; TB Meningitis; Tubercular Meningitides; Tubercular Meningitis; Tuberculosis Meningitides; Tuberculosis Meningitis
Parent terms: is a central nervous system tuberculosis; is a bacterial meningitis
Evidence codes: IMP mutant phenotype; ISO sequence orthology

Genes annotated directly (2):
- Il4ra (interleukin 4 receptor, alpha): ISO PMID:21251883
- Tnf (tumor necrosis factor): IMP PMID:10318940
